RPS15
Homo sapiens, miEAA, miRTarBase mature

microRNAs (10):
hsa-miR-100-5p, hsa-miR-505-3p, hsa-miR-92a-3p, hsa-miR-484, hsa-miR-1260b, hsa-miR-99a-5p, hsa-miR-124-3p, hsa-miR-615-3p, hsa-miR-18a-3p, hsa-miR-1229-3p
